Organism: Gallus gallus
Source: Gene Ontology annotations
Aspect: biological process
Evidence codes: IEA electronic annotation

Genes annotated directly (2):
- ISL1 (ISL LIM homeobox 1): involved in, IEA
- POU4F1 (POU class 4 homeobox 1): involved in, IEA

Further genes annotated to more specific terms (134):
- A0A8V0XVE9
- A0A8V0XXN4
- A0A8V0XY91
- A0A8V0YC42
- A0A8V0YYM3
- A0A8V0Z537
- ACHE (acetylcholinesterase (Cartwright blood group))
- ACTL6A (actin like 6A)
- ADAMTS18 (ADAM metallopeptidase with thrombospondin type 1 motif 18)
- AGTPBP1 (ATP/GTP binding protein 1)
- ALDH1A3 (aldehyde dehydrogenase 1 family member A3)
- ANGPTL7 (angiopoietin like 7)
- ATF4 (activating transcription factor 4)
- ATF6B (activating transcription factor 6 beta)
- ATOH7 (atonal bHLH transcription factor 7)
- BCL2 (BCL2 apoptosis regulator)
- BFSP1 (beaded filament structural protein 1)
- BMP6 (bone morphogenetic protein 6)
- BMP7 (bone morphogenetic protein 7)
- BMPR2 (bone morphogenetic protein receptor type 2)
- BSG (basigin)
- C1QA (complement C1q A chain)
- CACNA1C (calcium voltage-gated channel subunit alpha1 C)
- CASP6 (caspase 6)
- CEP290 (centrosomal protein 290)
- CHD7 (chromodomain helicase DNA binding protein 7)
- CLDN19 (claudin 19)
- CNGA3 (cyclic nucleotide gated channel alpha 3)
- COL4A1 (collagen type IV alpha 1 chain)
- COL5A1 (collagen type V alpha 1 chain)
- CPAMD8 (C3 and PZP like, alpha-2-macroglobulin domain containing 8)
- CRB1 (crumbs 1, cell polarity complex component)
- CRB2 (crumbs 2, cell polarity complex component)
- CRYAA (crystallin alpha A)
- CRYBA1 (crystallin beta A1)
- CRYBA2 (crystallin beta A2)
- CRYBA4 (crystallin beta A4)
- CRYBB1 (crystallin beta B1)
- CRYBB2 (crystallin beta B2)
- CRYBB3 (crystallin beta B3)
- CRYBG3 (crystallin beta-gamma domain containing 3)
- CRYGN (crystallin gamma N)
- CYP1B1 (cytochrome P450 family 1 subfamily B member 1)
- DCX (doublecortin)
- DLL1 (delta like canonical Notch ligand 1)
- DRD2 (dopamine receptor D2)
- DSCAM (DS cell adhesion molecule)
- DSCAML1 (DS cell adhesion molecule like 1)
- DZANK1 (double zinc ribbon and ankyrin repeat domains 1)
- EFEMP1 (EGF containing fibulin like extracellular matrix protein 1)
- EPHA2 (EPH receptor A2)
- FABP7 (fatty acid binding protein 7)
- FBN1 (fibrillin 1)
- FBN2 (fibrillin 2)
- FGF2 (fibroblast growth factor 2)
- FGF9 (fibroblast growth factor 9)
- FOXN4 (forkhead box N4)
- FREM2 (FRAS1 related extracellular matrix protein 2)
- FZD4 (frizzled class receptor 4)
- GPM6A (glycoprotein M6A)
- HDAC1 (histone deacetylase 1)
- HIPK2 (homeodomain interacting protein kinase 2)
- IFT122 (intraflagellar transport 122)
- INHBA (inhibin beta A subunit)
- INS (insulin)
- KDM2B (lysine demethylase 2B)
- LAMA1 (laminin subunit alpha 1)
- LAMA4 (laminin subunit alpha 4)
- LHX1 (LIM homeobox 1)
- LOC107054425 (epidermal differentiation-specific protein-like)
- LOC121107692 (keratin, type I cytoskeletal 12-like)
- LRP5 (LDL receptor related protein 5)
- MAB21L1 (mab-21 like 1)
- MAB21L2 (mab-21 like 2)
- MED1 (mediator complex subunit 1)
- MEGF11 (multiple EGF like domains 11)
- MEIS1 (Meis homeobox 1)
- MEIS2 (Meis homeobox 2)
- MFAP2 (microfibrillar associated protein 2)
- MFAP5 (microfibrillar associated protein 5)
- NEUROD1 (neuronal differentiation 1)
- NEUROD4 (neuronal differentiation 4)
- NF2 (neurofibromin 2)
- NHS (NHS actin remodeling regulator)
- OPN4 (opsin 4)
- OPN5 (opsin 5)
- P2RY12 (purinergic receptor P2Y12)
- PAX6 (paired box 6)
- PBX4 (PBX homeobox 4)
- PDGFRB (platelet derived growth factor receptor beta)
- PHACTR4 (phosphatase and actin regulator 4)
- PMEL (premelanosome protein)
- PRICKLE1 (prickle planar cell polarity protein 1)
- PROM1 (prominin 1)
- PROX1 (prospero homeobox 1)
- PRPH2 (peripherin 2)
- PTF1A (pancreas specific transcription factor, 1a)
- PXDN (peroxidasin)
- RAB18 (RAB18, member RAS oncogene family)
- RBP4 (retinol binding protein 4)
- RORB (RAR related orphan receptor B)
- SAMD7 (sterile alpha motif domain containing 7)
- SAXO6 (stabilizer of axonemal microtubules 6)
- SCO2 (SCO2, cytochrome c oxidase assembly protein)
- SDK1 (sidekick cell adhesion molecule 1)
- SDK2 (sidekick cell adhesion molecule 2)
- SH3PXD2B (SH3 and PX domains 2B)
- SHH (sonic hedgehog)
- SIX3 (SIX homeobox 3)
- SLC1A1 (solute carrier family 1 member 1)
- SLC39A5 (solute carrier family 39 member 5)
- SMARCA4 (SWI/SNF related, matrix associated, actin dependent regulator of chromatin, subfamily a, member 4)
- SMOC1 (SPARC related modular calcium binding 1)
- SOX11 (SRY-box 11)
- SOX12 (SRY-box 12)
- STAT3 (signal transducer and activator of transcription 3)
- STRA6 (stimulated by retinoic acid 6)
- TBC1D32 (TBC1 domain family member 32)
- TBX2 (T-box transcription factor 2)
- TDRD7 (tudor domain containing 7)
- TGFB2 (transforming growth factor beta 2)
- TGFBR2 (transforming growth factor beta receptor 2)
- TH (tyrosine hydroxylase)
- THY1 (Thy-1 cell surface antigen)
- TMEM132E (transmembrane protein 132E)
- TMOD1 (tropomodulin 1)
- TSPAN12 (tetraspanin 12)
- TWIST1 (twist family bHLH transcription factor 1)
- TYRP1 (tyrosinase related protein 1)
- WNT2B (Wnt family member 2B)
- WNT3A (Wnt family member 3A)
- WNT7B (Wnt family member 7B)
- WNT9A (Wnt family member 9A)
- ZHX2 (zinc fingers and homeoboxes 2)

GO term: sensory system development
The process whose specific outcome is the progression of a sensory system over time from its formation to the mature structure.
Identifier: GO:0048880
Parent terms: is a system development; is a animal gross anatomical part developmental process
Child terms with annotated genes: lateral line system development (1); visual system development (133)
